Phenotype: normal chromatin silencing at centromere outer repeat
Species: Schizosaccharomyces pombe
Database: PomBase single-locus phenotype annotations
Description: A transcription regulation phenotype observed in the vegetative growth phase of the life cycle in which chromatin silencing at the outer repeat region of the centromere is normal (i.e. indistinguishable from wild type).
Identifier: FYPO:0004742
Synonyms: normal centromere outer repeat region chromatin silencing; normal chromatin silencing at centromere otr; normal chromatin silencing at centromere outer repeat region; normal chromatin silencing at centromere outer repeat region during vegetative growth; normal chromatin silencing at centromeric outer repeat region; normal heterochromatic silencing at centromere outer repeat region
Parent terms: is a normal chromatin silencing at centromere
Child terms with annotated genes: normal chromatin silencing at centromere otr1R (15)

Genes whose perturbation gives this phenotype (55):
- prp1 (U4/U6-U5 snRNP complex subunit Prp1): prp1-1 (amino_acid_mutation, Not assayed or wild type, reporter gene assay) PMID:18948543
- chp1 (heterochromatin (HP1) family chromodomain protein Chp1): chp1-R923A,R924A (amino_acid_mutation, Not assayed or wild type, reporter gene assay) PMID:22081013; chp1delta (deletion, reporter gene assay) PMID:22081013; chp1-deltaRRM (partial_amino_acid_deletion, Not assayed or wild type, reporter gene assay) PMID:15743828; 2 more
- SPOM_SPAC9G1.08C (phospholipase): phi1delta (deletion, reporter gene assay) PMID:40193710
- clr4 (histone lysine H3-K9 methyltransferase (Suv39) Clr4): clr4-IDR-Mut3 (amino_acid_mutation, Not assayed or wild type, transcript expression level) PMID:40923761; clr4-IDR-Mut2 (amino_acid_mutation, Not assayed or wild type, transcript expression level) PMID:40923761; clr4-IDR-Mut1 (amino_acid_mutation, Not assayed or wild type, quantitative PCR) PMID:40923761
- snt1 (Set3 complex SANT/Myb domain subunit Snt1): snt1delta (deletion, transcript expression level) PMID:27538348
- pcf1 (histone H3-H4 chaperone, CAF assembly factor (CAF-1) complex subunit A Pcf1): pcf1-deltaWHD (partial_amino_acid_deletion, Not assayed or wild type, reporter gene assay) PMID:38376141
- hos2 (class 1 histone deacetylase Hos2): hos2delta (deletion, transcript expression level) PMID:27538348
- iec1 (Ino80 complex subunit Iec1): iec1delta (deletion, quantitative PCR) PMID:37445861
- man1 (LEM domain-containing protein Man1): man1delta (deletion, reporter gene assay) PMID:26744419
- tas3 (RITS complex subunit 3): tas3-W265A,G266A (amino_acid_mutation, Not assayed or wild type, reporter gene assay) PMID:19362535
- swi6 (heterochromatin (HP1) family chromodomain protein Swi6): swi6+ (wild_type, Overexpression, reporter gene assay) PMID:24240238
- hht3 (histone H3 h3.3): hht3-K9R (amino_acid_mutation, Not assayed or wild type, reporter gene assay) PMID:27648579
- dpb3 (DNA polymerase epsilon Dpb3): dpb3delta (deletion, reporter gene assay) PMID:38479839
- dfp1 (Hsk1-Dfp1 kinase complex regulatory subunit Dfp1): dfp1-3A (amino_acid_mutation, Not assayed or wild type, cell growth assay) PMID:31000521; dfp1-CFP-2CD (fusion_or_chimera, Not assayed or wild type, cell growth assay) PMID:31000521
- rpb2 (DNA-directed RNA polymerase II subunit Rpb2): rpb2-N44S (amino_acid_mutation, Not assayed or wild type, reporter gene assay) PMID:41316862; rpb2-N44A (amino_acid_mutation, Not assayed or wild type, reporter gene assay) PMID:41316862; rpb2-N44Q (amino_acid_mutation, Not assayed or wild type, reporter gene assay) PMID:41316862
- set3 (putative histone H3 lysine methyltransferase Set3): set3-deltaSET (partial_amino_acid_deletion, Not assayed or wild type, transcript expression level) PMID:27538348
- dpb4 (DNA polymerase epsilon subunit Dpb4): dpb4-deltaC (partial_amino_acid_deletion, Not assayed or wild type, reporter gene assay) PMID:29109278; dpb4delta (deletion, reporter gene assay) PMID:38479839
- prp2 (U2 small nuclear RNA auxiliary factor small subunit, U2AF-59): prp2-1 (unknown, Not assayed or wild type, reporter gene assay) PMID:18948543
- ada2 (SAGA complex subunit Ada2): ada2delta (deletion, cell growth assay) PMID:30573453
- hif2 (Set3 complex subunit Hif2): hif2delta (deletion, transcript expression level) PMID:27538348
- nse5 (Smc5-6 complex non-SMC subunit Nse5): nse5delta (deletion, transcript expression level) PMID:21215368
- ngg1 (SAGA complex subunit Ngg1/Ada3): ngg1delta (deletion, cell growth assay) PMID:30573453
- spd1 (ribonucleotide reductase (RNR) inhibitor): spd1delta (deletion, reporter gene assay) PMID:21215368
- sgf29 (SAGA complex subunit Sgf29): sgf29delta (deletion, reporter gene assay) PMID:26443059
- teb1 (Myb family telomere binding protein): teb1-1 (amino_acid_mutation, Not assayed or wild type, cell growth assay) PMID:23314747
- sus1 (SAGA complex deubiquitinating submodule subunit, TREX complex subunit Sus1): sus1delta (deletion, reporter gene assay) PMID:26443059
- rsc1 (RSC complex bromodomain subunit Rsc1): rsc1delta (deletion, transcript expression level) PMID:21215368
- alp14 (microtubule polymerase alp14): alp14delta (deletion, transcript expression level) PMID:21215368
- xdj1 (DNAJ protein Xdj1): xdj1delta (deletion, quantitative PCR) PMID:29866182
- ssa2 (heat shock protein Ssa2): ssa2delta (deletion, quantitative PCR) PMID:29866182
- gcn5 (SAGA complex histone acetyltransferase catalytic subunit Gcn5): gcn5delta (deletion, reporter gene assay) PMID:26443059; gcn5-E191Q (amino_acid_mutation, Not assayed or wild type, cell growth assay) PMID:30573453
- prp16 (ATP-dependent RNA helicase Prp16): prp16-G515A (amino_acid_mutation, Not assayed or wild type, cell growth assay) PMID:30810475
- sim3 (CENP-A chaperone, NASP family, Sim3): sim3-143 (amino_acid_mutation, Not assayed or wild type, reporter gene assay) PMID:18158900; sim3-205 (amino_acid_mutation, Not assayed or wild type, reporter gene assay) PMID:18158900
- trt1 (telomerase reverse transcriptase Trt1): trt1delta (deletion, reporter gene assay) PMID:24240238
- ubp8 (SAGA complex ubiquitin Ubp8): ubp8delta (deletion, reporter gene assay) PMID:26443059; ubp8delta (deletion, cell growth assay) PMID:30573453
- cwf2 (active spliceosome conformation promoter Cwf2): prp3-3 (unknown, Not assayed or wild type, reporter gene assay) PMID:18948543
- spt3 (SAGA complex subunit Spt3): spt3delta (deletion, cell growth assay) PMID:30573453
- swi1 (replication fork protection complex subunit Swi1): swi1delta (deletion, transcript expression level) PMID:21215368
- ies4 (Ino80 complex subunit Ies4): ies4delta (deletion, quantitative PCR) PMID:37445861
- leo1 (RNA polymerase II-associated Paf1 complex protein Leo1): leo1::Hermes (disruption, Not assayed or wild type, Chromatin immunoprecipitation experiment) PMID:26518661
- ccq1 (shelterin complex HEAT repeat subunit Ccq1): ccq1delta (deletion, reporter gene assay) PMID:24240238
- alp5 (chromatin-remodeling complex subunit Arp4): alp5-1134 (amino_acid_mutation, Not assayed or wild type, microscopy) PMID:15483052
- rap1 (telomere-binding protein Rap1): rap1delta (deletion, reporter gene assay) PMID:24240238
- spt7 (SAGA complex bromodomain subunit Spt7): spt7delta (deletion, reporter gene assay) PMID:26443059
- ssa1 (heat shock protein Ssa1): ssa1delta (deletion, quantitative PCR) PMID:29866182
- pdp3 (PWWP domain-containing protein): pdp3delta (deletion, transcript expression level) PMID:21215368
- spt16 (histone H2A-H2B chaperone, FACT complex subunit Spt16): spt16-1 (unknown, Knockdown, quantitative PCR) PMID:34731638
- taz1 (telomere length regulator): taz1delta (deletion, reporter gene assay) PMID:24240238
- sgf11 (SAGA complex deubiquitinating submodule subunit Sgf11): sgf11delta (deletion, reporter gene assay) PMID:26443059; sgf11delta (deletion, cell growth assay) PMID:30573453
- raf1 (CLRC ubiquitin ligase complex WD repeat subunit Raf1/Dos1): raf1-deltaN (partial_amino_acid_deletion, Not assayed or wild type, reporter gene assay) PMID:24449894; raf1-E388A,K389A (amino_acid_mutation, Not assayed or wild type, reporter gene assay) PMID:24449894
- spt8 (SAGA complex subunit Spt8): spt8delta (deletion, cell growth assay) PMID:30573453
- poz1 (protein Poz1): poz1delta (deletion, reporter gene assay) PMID:24240238
- prp4 (serine/threonine protein kinase Prp4): prp4-73 (amino_acid_mutation, Not assayed or wild type, reporter gene assay) PMID:18948543
- hat1 (histone acetyltransferase Hat1): hat1delta (deletion, cell growth assay) PMID:22771823
- mto1 (gamma tubulin complex linker Mto1): mto1delta (deletion, transcript expression level) PMID:21215368

Further genes annotated to more specific terms (12):
- mlo3 (RNA-binding protein Mlo3)
- ago1 (argonaute)
- ccr4 (CCR4-Not complex subunit Ccr4)
- not2 (CCR4-Not complex subunit Not2)
- epe1 (Jmjc domain-containing protein Epe1)
- SPOM_SPAC1071.09C (putative DNAJC9 family protein)
- tfs1 (transcription elongation factor Tfs1)
- not3 (CCR4-Not complex subunit Not3/5)
- mot2 (CCR4-Not complex subunit Mot2)
- nht1 (Ino80 complex HMG box subunit Nht1)
- rcd1 (CCR4-NOT complex subunit Rcd1)
- pmt3 (small ubiquitin-like modifier pmt3)
